# Sp3

Organism: Homo sapiens
Source: Harmonizome dataset MotifMap Predicted Transcription Factor Targets
Set type: transcription factor
Association: target gene-transcription factor associations predicted using known transcription factor binding site motifs
Measurement: association by computational motif search

Sp3 transcription factor. This gene belongs to a family of Sp1 related genes that encode transcription factors that regulate transcription by binding to consensus GC- and GT-box regulatory elements in target genes. This protein contains a zinc finger DNA-binding domain and several transactivation domains, and has been reported to function as a bifunctional transcription factor that either stimulates or represses the transcription of numerous genes. Transcript variants encoding different isoforms have been described for this gene, and one has been reported to initiate translation from a non-AUG (AUA) start codon. Additional isoforms, resulting from the use of alternate downstream translation initiation sites, have also been noted. A related pseudogene has been identified on chromosome 13. [provided by RefSeq, Feb 2010] (NCBI Entrez Gene Database, 6670)

Genes (2):
PRDM1, NR1D1
